Weill-Marchesani syndrome
Homo sapiens, GenCC gene-disease validity submissions

Identifier: MONDO:0018096

Genes (4):
- ADAMTS17 (ADAM metallopeptidase with thrombospondin type 1 motif 17): supportive (autosomal dominant, Orphanet) PMID:19836009
- LTBP2 (latent transforming growth factor beta binding protein 2): supportive (autosomal dominant, Orphanet) PMID:20301293 PMID:22539340
- ADAMTS10 (ADAM metallopeptidase with thrombospondin type 1 motif 10): supportive (autosomal dominant, Orphanet) PMID:20301293
- FBN1 (fibrillin 1): supportive (autosomal dominant, Orphanet) PMID:20301293
